Gene list: ciliary basal body
Species: Homo sapiens
Database: Harmonizome dataset COMPARTMENTS Text-mining Protein Localization Evidence Scores
Description: A membrane-tethered, short cylindrical array of microtubules and associated proteins found at the base of a eukaryotic cilium (also called flagellum) that is similar in structure to a centriole and derives from it. The cilium basal body is the site of assembly and remodelling of the cilium and serves as a nucleation site for axoneme growth. As well as anchoring the cilium, it is thought to provide a selective gateway regulating the entry of ciliary proteins and vesicles by intraflagellar transport. (Gene Ontology, GO_0036064)
Set type: cellular component
Association: protein-cellular component associations from automated text-mining of biomedical literature
Measurement: association by text-mining

Genes (50):
RPGRIP1L FAM161B SCLT1 MORN1 CEP83 C2CD3 OFD1 JADE1 FAM161A SDCCAG8 LCA5 FBF1 TTBK2 ALMS1 KATNA1 RAB23 NEK1 IFT52 CEP164 WRNIP1 ARL13B ODF2 ARF4 HSPA9 FLII
KIF17 FTO FLAD1 CEP290 RAB10 IFT88 KLK7 GLI3 SHH SEPTIN7 RAB11A CPE DNAH8 PKD2 STK11 RAB8A CALM3 CALM1 CALM2 PCNT CASP2 CETN3 TSPO ARPP21 CA2
